negative regulation of hepatic stellate cell activation (GO:2000490)
Mus musculus, miEAA, GO Annotations indirect mature

microRNAs (1):
- mmu-miR-190a-5p
